Organism: Mus musculus
Source: miEAA, miRTarBase mature

microRNAs (2):
mmu-miR-15a-5p, mmu-miR-136-5p

microRNA set: Nap1l4
